MYOG (myogenin)
Homo sapiens, ChEA3 tissue library, muscle

Content: genes co-expressed with the factor in samples of this tissue

Co-expressed genes (300):
CEACAM16, RASSF4, MYMK, CHRNG, DCLK1, MEGF10, MYBPH, ADGRA1, ABLIM3, HES6, VASH2, HEYL, ITGA7, UTS2R, TTC24, CHRD, TTC9, TAMALIN, CDH15, ZBTB7C, CORO7, AIF1L, RAPSN, BCAS1, MTSS2,
F13A1, KRT80, TAS1R1, MRAS, JAM2, DLL1, PGBD5, ASH2LP1, RAPGEF1, INPPL1, JPT1, FOLR1, THSD1, CCDC54, CTD-2195M15.1, GPR153, CDK5R1, NES, SHF, SHISA2, SETD7, IL20RA, PLEKHG5, KCNQ4, AQP3,
LZTS1, OLFML2A, PKP1, FMNL1, RAB15, ITGA6, ST8SIA2, CDK18, KLF5, DOK7, LRRN1, TSPAN33, CYRIA, CASQ2, FLVCR2, DMPK, AZIN2, HTR3E, KCNA10, IGSF23, AFAP1L1, IFFO1, SPATS2L, CTDSPL, CH507-9B2.2,
PACSIN1, SEPTIN4, ADGRG5, REEP1, CH507-42P11.2, RSPH1, PURB, EGLN3, PRUNE2, SYT6, MAL, MMP11, CHRNA1, MAP3K7CL, LFNG, AIRE, SNTB1, EXOG, KIF5B, FGFR4, AC010878.3, PIPOX, NCAM1, MOB1B, ANKS1A,
TEAD4, C1QL4, DMBT1, ARNT2, PRDX6, RP11-386I14.3, CHRNB1, CXXC5, CAV3, CCNY, TNFRSF25, TUBA1A, UCP2, WDR5, TUBB6, CASS4, DOK3, MAPRE3, RTN4, GJD4, MAP1A, C6orf15, MTURN, GRAMD2B, GNAT1,
VSTM4, ELAVL2, VAMP5, KCNE5, TRMT112P5, SHD, MICU1, ENO1P2, GABRR1, ADAMTS7P3, PNPLA3, CXCL13, CH507-9B2.1, HSPB2-C11orf52, SGCD, ERBB3, FADS3, ZNF668, ARPP21, PXN, MYH8, ADORA1, PPM1F, AGPAT5, PDE2A,
FCHSD2, CDV3, TMEM108, BCL2L11, PPM1E, IL6RP1, GNAZ, DAG1, USP17L1, NCKAP5L, LDLRAD3, KREMEN2, IL32, MPRIP, GDPD5, SYTL2, CLSTN2, SERINC2, PLEKHG7, SEMA6B, GPC2, ADGRG1, HSPB3, DPYSL5, PRR5,
MFSD2A, WWTR1, ADAMTS14, TMEM169, OLFML2B, EIF2AP4, FAM178B, PPP1R14B, CHIT1, SERPINB12, CALM1, LSP1, LMO7, GFRA1, SOHLH2, GPSM2, IGFBPL1, FRMPD1, STYK1, DTX4, COL5A3, C1orf105, CHRND, MICAL1, RNF11,
KIAA1549, OTOF, SEMA4C, ICOSLG, CLIC4, RASGRF1, AC006130.4, TFCP2, RPTN, CD82, PPME1, CHST15, MYL6B, MYL11, BGLAP, IGSF22, KCNH1, LCE3A, RP1-302G2.5, INPP5K, PPP2R3B, TMEM72, ASB1, MYCL, CHRM4,
GRB2, SIRT2, KPRP, HSPB2, VDR, CARD10, PLIN3, AQP5, TPM2, MEF2C, C1orf216, PREPL, SOX8, SBDS, RP11-644F5.10, FOXO6, CAVIN4, EXOC3L4, CABP7, MYH3, FAM171A2, CLLU1-AS1, ARHGEF2, VPS36, SORT1,
ZNF106, CSGALNACT2, RGMB, L1CAM, ANKRD10, PLAAT5, RIOK3, TNK2, PBXIP1, FAM180B, EHBP1L1, GOLGA8B, RP11-513O17.1, HHAT, MAPK15, PSD2, CDKN1C, NDUFAF4P3, VAX2, TRIM16, CCDC88C, RP1-186E20.1, SYT8, SRPK3, IGLVI-63,
MAP3K7, TMT1B, ADGRE5, PAX7, RAD23B, C6orf118, SERPINF1, ZFAND6, IGKV1D-22, MAMDC2, SNAPC5P1, CDH13, ALDH1B1, TPPP3, RP11-241I20.4, RIPOR2, RP4-590F24.1, PSEN2, CYB5R1, TSPAN3, CH507-42P11.8, SPACA3, RBP1, DYSF, GALNT17
